Disease: visceral heterotaxy 9
Species: Homo sapiens
Database: Rat Genome Database disease ontology annotations
Description: A visceral heterotaxy that is characterized by randomization of organ laterality, resulting in defects such as situs inversus and dextrocardia and that has material basis in homozygous mutation in the MNS1 gene on chromosome 15q21.
Identifier: DOID:0051023
Synonyms: autosomal visceral heterotaxy-9 with male infertility; HTX9; Visceral Heterotaxy 9, Autosomal
Parent terms: is a autosomal recessive disease; is a male infertility; is a Visceroatrial Heterotaxy, Autosomal Recessive
Evidence codes: IAGP association of genotype and phenotype

Genes annotated directly (1):
- MNS1 (meiosis specific nuclear structural 1): IAGP from ClinVar; IAGP from OMIM; IAGP from ClinVar PMID:25741868
